Hyperkinesis
Homo sapiens, Harmonizome dataset CTD Gene-Disease Associations

Motor hyperactivity with excessive movement of muscles of the body as a whole. (Human Phenotype Ontology, HP_0002487)

Link: http://ctdbase.org/detail.go?type=disease&acc=MESH:D006948
Set type: disease
Association: gene-disease associations by manual literature curation
Measurement: association by literature curation

Genes (2044):
GABBR1, ADCY1, ADCY8, TH, MAP6, SNCG, FOS, CRHR1, DRD2, DRD3, DRD1, NGF, HTR2A, HTR2C, GIT1, NPY, NPS, OXT, BCHE, GRIA2, GRIA1, CNTNAP2, NPPC, SLC6A3, NTRK2,
CALCA, IL2, CCK, ADORA2A, GCG, NTS, BDNF, PRL, MAPK1, MAPK3, CASP3, CYP3A4, CREB1, KCNH2, PENK, BCL2, EGR1, BAX, CAT, TNF, GFAP, CYP2D6, HTR1A, POMC, SLC22A2,
JUN, PPP1R1B, ABCB1, NR3C1, JUNB, GAD1, CNR1, NOS1, CRH, GRIN1, FOSB, MAPK8, AKT1, IL6, TAC1, GSK3B, GRIN2B, PDYN, IL1B, SOD1, APP, NOS2, CYP1A2, ACHE, RELA,
NFKBIA, SLC6A4, HMGCS1, ADORA1, ARC, NFKB1, HOMER1, GABRA1, INS, OPRM1, GNAI2, GRIN2A, HMOX1, CTNNB1, SRC, CASP9, GSTP1, CASP7, CAMK2A, MAOA, CCND1, DUSP1, NUPR1, PTGS2, CYP2C19,
VEGFA, SREBF1, DRD4, AVP, SOD2, COMT, LPL, LHB, SLC18A2, GDNF, TP53, IFNG, GAD2, GAL, MAP2, BCL2L1, DDIT3, RGS2, NR4A1, MAOB, CYP1A1, HSPA5, MYC, RGS4, CXCL8,
PRKCA, IL1A, TRH, CDK5, HTR7, ABCG2, CYP2E1, COL1A1, SGK1, PRKCD, HTR1B, DBH, CEBPB, CCL2, GAP43, GABRG2, SLC22A1, CDKN1A, IGF1, STAT3, HSPA1A, NPPA, FOSL2, GRM5, SNCA,
SLC1A2, ICAM1, PARP1, GH1, HRH1, EGFR, ERN1, ADCY5, PVALB, ODC1, CYP2C9, CASP8, GRM1, FAS, PPARG, GLUL, CHRNA4, MTOR, SLC2A3, DDC, NR1I2, GSR, FOSL1, VIM, MAPK14,
OPRK1, MMP9, HTR3A, PPARGC1A, NFE2L2, ALDH1A1, ASNS, CYP2B6, JUND, GPX1, GAPDH, SLC22A3, DLG4, AGT, EIF2AK3, DDIT4, CAMK4, FGF2, PRKCB, ALB, SCD, HRAS, TFRC, FYN, FSHB,
IL10, GDPD3, KCNA1, ADRA2A, CKB, STAR, CTSB, IGFBP1, HGF, TGFB1, MKNK2, GSK3A, SYP, WIPI1, CYP11A1, CES2, BAD, CDK2, EEF1A1, GADD45A, TF, ATP6V1B2, HSPB1, CDKN1B, EDN1,
ATF3, GJA1, IGF1R, POR, SLC40A1, ATP2A2, TNFSF11, LEP, TSC22D1, ACTA2, SERPINE1, AIFM1, GPAM, NCAM1, ADRA1B, GABRB2, MAPK9, GNAS, MMP13, SLC2A1, ADIPOQ, ABCC1, E2F1, ACACA, EGR2,
NEFH, ADRA1A, PLCG1, SP1, NR0B2, ATF4, G6PC1, ST13, FASN, CCKBR, IRS1, ABCC3, ADRB2, FN1, SIGMAR1, INHBE, CXCL1, KCNJ6, CALR, SLC2A4, NPY1R, CDC42, HIF1A, CTSD, BNIP3,
ACADM, EIF2S1, RPS6KB1, MCL1, CCNL1, EIF5, HSP90AA1, RET, MBP, ABCC2, PRLR, UBC, MAP2K1, TAGLN, PPP2CA, BBC3, ELK1, EFNA1, PCK1, HSPA8, CYBB, MMP1, RAC1, CHUK, PRKCZ,
PNPLA2, KLF9, GSTM1, PRKACA, TRIB3, CHRNB2, CYCS, REN, SLC1A1, MMP2, PLAT, SULT1A1, BTG2, MAPT, HTR2B, BCL2L11, CEBPA, PDK4, ID2, PCNA, CYP3A5, GPT, CPT1A, HMGB2, CD14,
RGS9, ATF2, ALDOA, MAP1B, PTK2B, LDLR, SLC6A1, UCP2, CASP2, LDHB, GRK6, MSMO1, SLC6A2, TGFB2, PPP3CA, PRKCG, XIAP, PLA2G4A, RB1, S100B, NREP, PRKCE, CX3CL1, KCNJ3, ITGB1,
CASP1, NOS3, CRYAB, APAF1, HMGCR, ATP5F1B, PTK2, CXCR4, ASAH1, GNAI1, F3, CASP4, AHR, ADRB1, XBP1, CASP12, NR4A2, LITAF, GSTA4, GNAO1, CTSL, IL12B, TNFSF10, DUSP6, GSTA1,
G6PD, GCLC, GSTM3, FABP1, ACLY, ATP1A1, RELN, MAP2K2, RAF1, STAT1, SYN2, GABRB3, ESR1, HSPD1, IGFBP5, CAV1, CLU, DNMT1, MMP7, SREBF2, HDAC1, HNF4A, S100A9, IGF2, AKT2,
GRIK5, CCND3, ACOX1, FABP4, CYP2A6, PPP1R15A, OCLN, CCNA2, CEBPD, LSS, DNAJB9, EGR3, ME1, GRIK2, PPP3R1, CALM1, OPRD1, CASP6, CAMK2D, MPO, PKM, S100A8, CDH2, ZFP36, HSPE1,
GOT1, MTHFD2, DEPP1, TNFRSF11B, MAP2K6, PRKAA1, SMAD3, PER1, CDK4, SMAD1, CLK1, CD36, SHH, HSPA4, ARNT, FABP3, IL12A, RPS6KA3, CTSK, CHAT, DLG1, APOE, MALAT1, TLR4, TPI1,
PLCD4, EFNB3, ALAD, BMP4, CALM2, NEFM, GRIN2C, TIMP1, VCAM1, FOXO3, CCNE1, STAT6, SLC6A6, INHA, GHR, GCK, MAP1A, CFLAR, STIP1, BID, GABRD, GRIA3, NUCLEOLIN, GSTM2, COL6A1,
NFKBIB, CREM, PRKACB, WSB1, COL3A1, MME, RTN4, PDIA6, NR1I3, INSIG1, GPX3, GMFB, ATF6, ALDOC, COL1A2, HDAC2, IKBKG, PIGA, HSPA1B, TGFBR2, ADIPOR2, MAT2A, ARG2, HSP90B1, IHH,
PFDN5, CD151, CP, NDRG1, NAMPT, CD40, IRS2, GATA3, SERPINI1, GABRA4, NCF1, STMN1, CDH1, IKBKB, GRN, SYN1, IL18, CCNB1, HSD11B2, INSR, NQO1, MARCKS, CXCL2, POU5F1, CCND2,
INHBA, LRRFIP1, UCHL1, NFE2L1, EIF4B, CYBA, APEX1, MCM7, CYP2C8, NR2F1, SNAP25, EEF2K, GCH1, UGT1A1, MT1A, JAK1, MAP3K5, CYP1B1, NR3C2, SLC17A6, SERPINA3, TGFA, SFPQ, MYH7, ROCK1,
CYP17A1, OPRL1, FKBP4, PHB1, EGF, DUSP8, SCARB1, PTCH1, SLC22A5, UNG, TKT, CHAC1, SLC1A3, SYT4, ANGPTL4, CCN1, CACNA2D1, SYNE1, NDUFS1, TNFRSF1A, GSTA2, PTGDS, SDC4, KLF6, TJP1,
ANXA1, NFATC4, SLC39A14, NEDD4, NFIX, SQSTM1, TSHB, PDE4B, CGA, VIP, GNAI3, EMP1, RAD50, PLCB1, HES1, KLF4, MKI67, HBEGF, SOX9, SELENOP, FOXO1, ALDH2, CYP19A1, SERPINB1, NDUFA5,
BAK1, CDKN2A, HSPA9, EIF4E, EIF4EBP1, CCN2, HSD11B1, KCNN2, GPAT3, EFNA2, SOCS3, PLP1, HINT1, NIF3L1, EFNA5, IFRD1, B2M, ITPR1, SC5D, LGALS1, SPP1, APOA1, TOP2A, F2, COX6C,
HTR6, MAG, AR, AXIN2, NOCT, GOT2, CXCL10, TTR, ENO1, TPD52L1, ZFP36L2, OXTR, CSRP3, GPX2, CLDN1, CHRM1, MAP1LC3B, RARA, WNT5A, LPIN1, PGK1, PER2, SLC30A1, DNMT3A, ZBTB16,
XDH, FUBP1, KRAS, RHOB, FMO1, MT2A, AQP4, PIGC, LEPR, PTGS1, NRG1, FGFR1, ANXA5, CKM, SLC2A5, TGIF1, L1CAM, PPM1B, APOB, ABCA1, ACTB, TRAF2, HMGCS2, PDIA3, ATM,
FKBP5, PLD1, FST, EFHD1, ARRB1, TFAP4, NRIP1, ATP5F1A, LBP, TNS1, SLC17A7, PRTN3, FXN, FNDC4, CTPS2, TXN, PIM1, TPM1, FADD, PFN2, ADAM9, ADCY7, RECK, HPCAL1, PRKAA2,
KCNIP3, RRM2, GCLM, ACE, TIMP2, SLC2A2, FBN1, VLDLR, SLC11A2, ALPP, PDE10A, RASGRF1, SAP18, ITGAM, TXNIP, PPARA, TMEM63A, CALB1, TFDP1, ADORA2B, NDUFV2, CARTPT, GADD45G, RRM1, NEDD9,
SOX4, CFL1, MAPK4, EIF2B4, PDGFA, AFP, ETFA, EIF4G2, TGFBR3, IGFBP2, CPE, HSPB8, SMOX, EFNB2, MYL9, EIF2A, GAST, EDNRB, CHEK2, MEF2A, FBXO32, PTPN21, MYBBP1A, GEM, CSNK2A1,
PIK3R1, PDGFRB, BTG1, BHLHE40, GCNT2, PDHB, SPSB1, HTRA2, BMAL1, IL33, NDUFB5, PKN2, SENP6, KCNJ5, IL4, RAN, NGFR, HERPUD1, G0S2, TSC22D3, CHRNB4, CDC6, XRCC1, NTF3, TAAR1,
NEUROG1, MORF4L1, PCBP3, HSPH1, BIRC5, CHRM2, NEDD4L, NR2F2, BMP6, SERPINE2, SLC1A4, ARPP19, PTPRN, TAT, TNFAIP3, SLC39A10, HDAC7, NTNG1, ARID4A, PTHLH, SLC22A7, HMOX2, ARRDC3, RAD51, UBE2C,
SCT, OMD, MAP2K7, CDC25A, HSPA2, GPD2, CENPE, RASD1, UGT2B17, GRIN3B, HPCA, GRM3, STRIP2, TRIM13, MUSTN1, MET, EPO, EZR, GSS, SHMT1, RAMP2, STAT2, FASLG, ABAT, CSF1R,
KLHL24, PGAM1, UCK2, THBS1, LCN2, NR1D1, A2M, GPX4, CCL5, CCL3, CHRNA3, DIO3, FOXQ1, CDKN1C, TGFBR1, PTH, S100A14, SLC25A22, RAB12, DRD5, ARHGAP29, GNB2, GALM, CTPS1, CLTB,
JAK2, PHGDH, PKLR, AGTR1, ADORA3, PDLIM7, TPH2, MMP14, DUT, NCF2, PMP22, ATP1A3, CCNG1, MB, USP18, ROCK2, PNRC1, EIF2AK2, IVNS1ABP, CYB5B, DCAF8, ARPP21, GYPC, C1QTNF4, PDK1,
PDCD4, BAG3, PTP4A1, WNT4, SLC1A5, CD44, ACSL1, DPP4, HRH2, GSTA3, CDH11, OLFML3, GNAQ, FZD5, RGS16, IER3, CSDC2, PHF20, DPF1, SOD3, SLC22A6, BMP2, ATP1B1, MDM2, AKR1B1,
NRXN3, PPP2R5A, CCNA1, TNFAIP2, TUBA4A, CAPN1, CRP, ADAM1A, ACO2, DNAJA1, PIK3CA, SYNGAP1, PPP3CB, CACNA1D, CSF2, SQLE, DHFR, ALOX5AP, ASPM, CCNB2, SRD5A1, LAMB3, GRB10, PLK4, TNFAIP6,
P4HA1, MGLL, VPS13A, ACTN2, PLLP, FZD8, SBK1, MADD, TAOK1, PTPRA, SLC25A37, ATRX, RPL5, CDK5R1, FGL1, TUT4, RNF115, POMGNT1, ORM2, LAMP2, ARRB2, RBBP4, ANXA3, PLK1, TNC,
RETN, SNAI1, HEXB, ADA, GBP2, PRNP, MIF, ATP5F1D, KLKB1, LMO7, COX7C, PPP1CB, SEPHS2, FAT1, HSF1, LMCD1, TGFB3, IRAK1, CFTR, CREBBP, SLC17A5, KCNA3, EFNA3, TIFA, GLRX,
FCGR2B, NEFL, ITGB5, SFRP2, WARS1, PRKN, NFKB2, ACTG1, HDC, IFIT1, MRPL15, ATP5PD, BCAS1, CTRL, GDF15, RPS6, S100A4, PLAU, IGSF1, SLC32A1, PHLDB1, PSEN1, NRAS, SMAD2, ENPP2,
CAMKK2, HDAC3, MAPK11, CCPG1, RELB, BECN1, FOXN3, ORM1, PIP4K2A, CAPZB, IL2RA, APOA4, CACNA1B, ADAMTS4, DNAJC9, MLLT3, IRF2, CSDE1, TSPAN1, TFAM, ASS1, SERPINA6, HDAC5, MAP2K5, MTHFD1,
GLI1, ADAM17, PGR, MAPKAPK2, SLC39A8, PSMC5, RUNX2, NOVA2, CDK1, DSC2, RPA2, TSC1, STEAP4, LRG1, SOX11, KDELR3, E2F3, MVP, RASA3, GRM4, SCG2, TFF1, PLA2G2A, SPHK1, UCP1,
ADAMTS1, TIMP3, NOX4, IGFBP3, TRPV1, SYT7, HOXB9, MRPL33, SLC22A4, ZFP36L1, TUBA1A, CD9, CAPN2, RXRA, KDR, PRKAR2B, CALU, EIF3B, CRIP2, SCN5A, UQCRC1, FGA, MCM2, SIRT1, ADCY9,
NPTX2, CLOCK, PIM3, VAV2, RNF13, CD68, DNMT3B, CBS, MAP2K3, MGMT, ANXA2, GRK5, IL6R, RPS6KA5, PSMC3, TM4SF1, ABCG1, GPNMB, SLC20A1, TRAPPC3, CHID1, ID3, ECE1, GLUD1, PARK7,
HNRNPA2B1, NGLY1, LIN7C, FAM110C, PRR16, CMTM5, SLC6A7, HTR1D, MRPS18B, POLR1B, ARHGAP5, LY6D, DKK1, BHMT, EPHX1, DDB2, PIK3R3, KAT2B, HIGD1A, ATP5MC1, SUCLG1, PSMB5, ACACB, ARHGDIA, RBL1,
CKS2, COL4A1, SOCS2, IDI1, LAMB1, COX5B, CHRNA5, CHI3L1, FZD2, ANKRD12, BMPR2, BAIAP2L1, PF4, PHLDA3, GHRL, CARD10, SLC9A3, MYOG, NFIL3, SAT1, GADD45B, WBP4, DNPEP, DNAJC15, FTH1,
ASH1L, PNMT, NRG4, EYA2, CDC73, SERTAD4, GPR88, SLC2A6, PRRC2A, FKBP8, GSTT1, HSD3B1, PRDX1, NCOA2, YWHAE, DAB2, DNAJB14, GSTO1, UROS, IL6ST, KLF10, MCM3, VASP, TARS2, VPS8,
SLC16A5, AQP1, TK1, ENDOG, DPYSL2, KPNB1, CELF2, RYR1, VDAC2, NRN1, GUSB, VDAC1, MMP3, EGLN3, FGF21, ATP2B1, CHRM4, SIPA1L1, DCXR, HMBS, KDM5A, CAP1, LAMC1, BICD2, PAK1,
ANO3, PSAT1, ITGAV, ALCAM, MYOD1, RPL32, STXBP1, BMI1, FAM107A, KRT8, SRXN1, BRCA2, SPDL1, EPOR, CCT2, GFRA1, VCL, DNAJC3, SYT9, APBA1, TMEM184B, TMEM125, POLR2J, SMTNL2, TRHR,
DENND2B, GHITM, NDE1, ATRNL1, CKAP5, ZKSCAN1, SHB, ATE1, POLR2F, MIB1, SRP9, IL1R1, PRPF38B, MTF2, TNNC2, PLAC8, SLC4A7, SEMA5A, ATXN1, TARS1, MBNL1, COX7B, PNPLA8, GABBR2, PSMB2,
SLC27A1, MX2, FABP5, PRDX2, ITGA5, RND3, RPSA, YWHAB, DYNLL1, RYR2, ASPH, PRMT1, IFITM1, GREB1, SMC2, AP1S1, KNTC1, HHIP, NTSR1, KIF1A, NDRG4, ARAF, PDE4A, H2AX, SPARC,
KIF20A, ABHD11, NFKBIZ, CSTB, E2F8, GLS, RBL2, PLSCR1, PPL, ATP1A2, BACH1, MDK, TRAPPC6B, VPS26A, SIX3, NCAN, RAB11FIP2, CDKN3, CHRM3, TSPO, UGT2B7, ZFAND2A, UBE2L3, TANK, CHGA,
MBD1, DLK1, CDC25B, THRSP, ABCC4, BTG3, NCAPH, ELF3, NTRK1, IDH3A, CDK6, CFD, DLGAP4, SLC38A2, EPHA7, COL18A1, MYCN, COPB2, GIT2, DNAJC1, ACP5, LRR1, RASL11B, UBE2D2, TIMM10B,
SPTLC2, COL2A1, MID1IP1, SQOR, ACOT7, RPS10, NSF, KCND2, FOXP1, ACSL5, CCNF, ERRFI1, AREG, FADS2, SYN3, FXYD7, ZBTB22, CD80, EPRS1, DCLK1, GUCY1B1, SCAF11, PCF11, APLP1, FBLIM1,
LUM, TNK2, PI4K2B, GOLM1, RPS9, JADE1, EEF1A2, NCOA4, GLB1, UBE2D3, GNG11, RRAS, LIMA1, ENPP3, NTRK3, PPM1A, ETFDH, MAFF, CCR2, ELOVL6, TUBB, DGAT2, PSMB8, PAWR, NUF2,
POLA1, LDHA, P2RX4, NANOG, PRKD3, DAPK3, GRINA, PDCD5, DDX5, LAMP1, CRELD2, UBE2B, RHOQ, EFNB1, ANXA4, CDC25C, ABL2, WAS, SGCB, CDR2, CPLX1, TOMM70, PEX2, RERG, DVL1,
PPM1G, SIVA1, KAT6B, ANO1, CNP, APH1B, TNFRSF1B, GABRB1, FOXA2, PLAGL1, MAL, HNF1A, PLXND1, NDUFB11, PRPF6, CENPO, ZDHHC7, MRPL3, BIRC3, BCL6, MIR376C, SMAD7, SLC19A1, TIPARP, TUBGCP4,
NAT1, XRCC6, MRPS6, GAB1, HTR4, SEMA3C, SPARCL1, PSMB9, PVR, CAMK2B, BDKRB1, FMO5, CENPF, PCK2, CHEK1, CITED2, ART3, KLK6, PPP5C, NOVA1, PATJ, KCNJ4, COBL, GTF3C2, OPLAH,
CDC34, HK2, PRIM2, RAPGEF4, PRDX6, TRAF4, STC2, PPBP, RAD23A, ARF1, PRKCH, TOP1, PSAP, RHOA, SERPINF1, BACE1, TUBB2A, MIR15A, OGFOD1, SENP7, ING4, HPGD, UGT1A6, SCD5, SLC8A1,
INHBB, GRIA4, MACROH2A1, PIK3R2, GPRC5C, GNAZ, KCNAB1, FH, GIPC1, GSDME, PINK1, IFI44, BIN1, CLK4, PMEPA1, RHOU, PSMC6, UGT1A4, ATP2B2, DIO2, CHRNA7, TMPO, ABCC5, ERBB3, NOL3,
HSP90AB1, POLDIP3, STAP1, KCNC4, PRR18, PLD2, ABL1, GAS6, COL6A2, ITPR3, CBR1, DARS1, POLE3, NDUFA13, ABHD1, PBX2, ATP1B2, CNN2, WNT3A, SEMA6A, COX7A2, LRRN1, S100A16, MAPK15, RSPO3,
DLGAP5, BCL3, ALAS2, AHNAK, S1PR1, AURKB, DNAJB1, CYB5A, OGA, MAP4K4, SRSF5, ERBB4, CASP10, NR5A2, TXN2, THBD, HSPA1L, ERP29, MYBL2, HPRT1, ID1, AKR1C3, UBTF, CCAR1, UBFD1,
NEK4, MMP16, GRM2, BNIP2, MBD2, SEMA3B, CCNE2, SLC16A1, IFI30, LRP1, CDCA8, HPN, OTC, PLOD2, SLC5A3, CHPT1, CSNK2A2, PBX1, BCAT1, EIF1, ELAVL1, CACNA1G, COL6A3, SCP2, GM2A,
RASA2, B4GALNT1, ISLR, FNDC3A, RASSF7, DDX27, QARS, HAP1, AMY2A, KCNT1, HPS1, PGD, JAG1, SERPINH1, HADH, CYP7A1, KCNMA1, MAP3K8, TUBB6, MCM10, RCAN1, DHX38, GFOD2, FLRT2, LHX2,
DOCK8, CALML4, ABHD3, SHMT2, REEP5, IRX3, BACH2, VAMP1, TREX1, LIPG, GPATCH4, BCL10, ZMYND8, CLDN11, HAT1, BUB1, DUSP28, DBP, TRIB1, CEACAM1, CD38, CDKN2C, LTF, MT-CO1, MT3,
PTEN, IL5, MRAS, H19, RRAS2, REM2, TEX261, MYH4, POLR3B, RARS1, NOP53, MYF5, TMCC3, GNPTAB, HNRNPH2, HACD4, MRPL20, NAPG, HOMER3, SYBU, NXPH3, TRIM36, TUBA8, KCNK5, NPAS2,
JMJD1C, NDUFB2, IFI44L, CNTN1, ELOVL1, SEC62, ECT2, SLC7A5, BOK, SLC23A2, LXN, SPON1, MRC1, EIF4G1, RAD23B, CHORDC1, ILK, SLC3A2, ITGB3, ENO2, OLR1, ETS2, CIRBP, MYH6, LNPEP,
SYT1, SCN8A, PCYOX1, NDUFS4, PKIB, CAMK2G, RPA3, CDC27, PLPP2, IFRD2, MYO5B, CIP2A, RSPRY1, FEN1, SYT5, CSHL1, COX7A2L, CEL, ENTPD5, PFKL, TMED4, EPHB1, TES, FAH, PCSK1N,
MLX, PGPEP1, TMX4, NARF, VDR, EDNRA, MEF2C, PTX3, SLC9A1, CPN1, CLMN, SLC25A33, ENTPD1, PRPS1, HEXA, PAX3, CCN4, PYCR1, PICALM, PDK2, ALPL, NCAPG2, GABRA2, CRYZ, GAS1,
C9, LY6E, CYP7B1, SELE, SLC31A1, IRF7, ACTA1, CCNG2, BEX4, WNT1, BLOC1S6, CTSA, MTPN, ERO1B, KLF1, PITPNB, ANGPTL6, GNB4, FOXG1, MYRIP, OSBPL8, ZNF207, DOP1B, EDN3, VCP,
LAMA3, RAB31, PRKAR2A, ADCY6, CRABP1, SLC25A30, ENDOD1, PIAS1, XPO1, SARS1, VAMP2, MAPK7, TPP2, SPTBN1, FOLR1, LHCGR, CYP27A1, NUMBL, EN2, GPR83, TMEM69, TMEM186, MIR134, GALC, TM4SF5,
SHC3, JUP, HSD17B10, CALD1, KIF15, ADCYAP1, ITIH3, PHEX, RPS6KA1, IER5, ESPL1, E2F2, ENC1, PLK2, TXNRD1, ITGA6, KPNA2, MAF, CES1, PDGFB, SLK, NUP153, RUNX1T1, SIRT2, PAX8,
DDR2, AACS, SMOC2, PTPRE, S1PR3, TNIK, SLC18A1, MOBP, UGT2B15, PTBP2, GRM8, NDUFB4, SUMF1, PBX3, PRPF40A, EHHADH, EGFL7, SEPTIN7, RYR3, GDF9, RPL26, LEAP2, YPEL3, NIN, ABHD12,
GLO1, ANKRD1, ADRA1D, MELK, MITF, PA2G4, ATG5, FGF1, FGB, SST, PBK, SLC12A2, NECTIN3, HNRNPR, COX6A1, CSTF3, FGF8, FLOT1, MYL1, KITLG, MEX3B, RBMS1, RAB30, LIF, APOC1,
CD59, ACKR3, NQO2, RBM3, GSN, USP2, SNW1, EN1, SEMA5B, PRR3, PIP5K1C, YIPF4, LY6G6C, LPCAT4, USP6NL, TBC1D10A, TIGD2, MRPS23, BOLA1, SH3GL1, PTK6, XPNPEP3, MIR20A, DHX57, USP21,
SHANK3, CTSS, EBPL, RORB, GOLT1B, CBR3, TCF4, NCOR1, CLSTN1, CST3, MCCC1, HSF2, GDPD1, CELSR3, RNF138, RRP1B, MCOLN2, SNX9, PLIN5, TLCD4, PLIN2, PRSS8, TBXAS1, SHCBP1, TOB1,
DLD, COQ8A, TMPRSS2, CALB2, SOS1, HOPX, WDHD1, PRKAR1A, AGPAT3, PSEN2, MYL2, PPRC1, TRPV2, CCT7, IMPA1, PRKCI, SLC41A2, PROX1, CPT2, CXCL3, MGP, SPAG5, IL7, CTSC, UGCG,
PDIA4, LIPC, PLXNA3, KMT2C, RAB3A, AKAP10, BCL11B, CBLL1, IGSF9, FIS1, AP3M1, SH3YL1, FAM110B, SPR, ASB13, EPHX2, NOD1, SOX13, ADAMTS2, TOX, STRN3, PANK3, KCNA5, GNA12, ACBD3,
TFDP2, RIGI, TYRP1, SLC15A2, LMAN1, SPC24, TNFRSF11A, NR1H3, C3, S100A10, NME1, PRIM1, CLIC4, TRAF1, HADHB, ADM, MYH10, PGF, USP12, WNT7B, FCHO2, DDX54, PLEKHG1, MIR203A, MIR375,
RPL7L1, NRP1, SLC10A1, UHRF1, FADS1, CD83, MAP3K1, JPT1, PLAA, GGH, RABGAP1L, CSE1L, PPP2R2A, KRT5, DFFA, PSMA2, APCS, NUCB2, NRIP3, LARGE1, KCNH1, RPLP2, BET1L, MRPL18, CBX1,
REST, STAMBPL1, GNA11, CUX2, ARPC4, POU3F1, RASSF5, PPP4R3B, CRLS1, TMTC4, GLP1R, CAPN6, KLF5, SELENBP1, RXRG, THRA, AURKA, TERT, LPAR1, PLTP, CIDEA, UBE2T, CNTF, CSF2RB, APRT,
PLCE1, TOMM20, TRIB2, ATP2A1, BCR, UGP2, GFRA2, GLS2, ARHGEF7, SRSF3, PTPRO, BLNK, PNPLA3, ELOVL2, RCAN2, TGM2, TLR2, NOTCH1, EEF2
